PMC4631357-pcbi.1004571.s015.xls-Signatures-EGFR ERK Pthw EGFR
Homo sapiens, Enrichr library Rummagene kinases

Study: PMC4631357
Set type: gene sets mined from supplementary tables of open-access papers
Resource: https://rummagene.com/

Genes (426):
ITGA2, TNS3, SAT1, BTG3, CSNK2A3, LHFPL2, HEBP1, GPATCH1, ENPP4, MATN2, NPY1R, SGK3, CDKN2AIP, BCL3, EFNB2, RUFY1, PMAIP1, IFI44L, ANXA9, CCN2, FANCL, MAPK8, PSMB9, MYB, ANGEL2,
JUN, LPAR6, IFI27L1, APOBEC3H, SNAPC1, PRR7, ABLIM1, CADPS2, CXADR, TSC22D3, RNF43, TUBB2A, GRB10, BRIP1, ACTG2, RMC1, CBFA2T3, SUSD6, H3C14, CEACAM6, S100A9, TGFB2, KIF11, SH3GLB2, NT5C2,
SGPP1, PLCG1, PSG1, SLC7A11, EIF2S3B, SLC27A2, MBNL2, PDLIM3, RCAN1, WNT5A, KRT81, MMP10, RASGRP1, HK2, STIL, CYP26B1, C8orf44-SGK3, LRP8, ETS2, APOBEC3G, BDH1, PCYOX1, CEBPD, DDX60, TFPI,
PCMTD2, APBB2, DUSP6, CRISPLD2, EGF, GABBR2, MARF1, MICA, ABCC3, ZNF107, STAT6, NMU, SLCO2A1, PDZK1, SNX7, PRKACB, CASP7, GCLM, SGCB, EXT1, ZSCAN18, KRIT1, ZNF208, CCDC68, SQOR,
FAM50A, PSG6, ATXN1, PDLIM7, MOCOS, NDUFA5, SMCO4, ENPP1, RHOQ, MGAT4A, FNDC3B, TTC39A, PCDH9, MPDZ, PSPH, SOWAHC, ACKR3, FTO, IL1R1, IDO1, IAPP, PIGA, GULP1, PSG8, SLC27A3,
HIVEP2, GFRA1, CYP27B1, ELOVL5, MGLL, EGR3, MAP3K1, EIF2S3, CSNK2A1, TNFAIP8, IFI44, ETV5, SGMS1, FGFR3, METTL3, MALL, SAMD4A, ARMC9, GBP2, CBLB, ARNT2, IRF1, TRIM24, TAP1, PGR,
ANGPTL4, KIF5C, NET1, DERA, MAP2K4, KRT7, AGL, ADD3, ARL4A, H2BC5, SLC4A7, CLDN1, JUNB, CTSH, PSMB10, PGM3, IFI27, PSG7, SLC9A6, SCCPDH, IL15RA, PDZK1P1, ATF3, ARAP2, ELL2,
A2M, ATF7IP, NDC1, PIK3R1, H3C2, H3C13, PTBP2, LLGL2, JAK1, GAL, ELK1, FERMT2, RAB27A, S100A8, BMP7, GRAMD2B, PDE4B, STAT5B, OSR2, ADM, PRKD3, SMAD7, IMPA1, CCN5, MAPK3,
IGF2BP2, GREB1, RHOBTB3, RGS16, PRKCB, ARL3, BCL2, NRIP1, FADS3, H2AC4, MFF, NUP205, PDCD4, H2AC8, GJA1, ZNF729, SYCP2, TMEM121, GLRX, COL5A2, MSMB, AGO2, TBL1XR1, NFIL3, AOPEP,
NREP, TMEM106B, IFI27L2, ELAPOR1, CYP1B1, SOS1, PRR15L, EGFR, HRAS, PTPRE, FOS, HERC6, ARMCX1, ISG20, DRAM1, DEPDC1, MAP2K1, IGF1R, WIPI1, MPZL2, ELK3, ID2, IFIT3, APOBEC3B, SLC6A14,
ELOVL2, E2F8, PRPF6, TMPRSS3, RPP25, MDK, SRF, CAV1, ZNF99, PSG4, DMXL2, CALCR, EPAS1, ALG13, STAT3, ZNF91, BMERB1, PHLDA1, NCAPG2, LTN1, MAP3K5, ASCL1, TAF12, PSG9, LTBP1,
RND1, HSPA2, PLAGL1, CARMIL1, P2RY6, DTL, SPTLC2, BST2, PAPSS2, KCNS3, CSGALNACT1, SHC1, DUSP5, GBP3, SGCG, RASA1, CEACAM1, SLC12A2, MMP1, DBNDD2, PEG10, ETHE1, STAT2, EPB41L2, LIF,
BDKRB2, POT1, CCN1, TCIM, KLF4, KTN1, BRCC3, CALB2, LPIN1, SOD2, CTNNAL1, EFHD1, DCAF6, STAT5A, TNNT1, ALAS1, GALC, ITGB6, WIPF1, PSG3, TNFRSF11B, SEC23A, FGG, TCAF1, AKAP12,
CBR4, GTF2I, INHBA, FGB, GPER1, SPAG1, SEL1L3, CELSR2, HSPA4L, ERO1A, PRKCA, STAT1, CASP6, DRC9, HBEGF, VAV3, SPTBN1, ID1, LPP, APOBEC3D, CCL22, SIGMAR1, ARFGAP3, GBP1, PIK3CA,
PHF20, MAFB, SATB2, F2RL1, MAOA, MEX3D, ZNF600, SDCBP, NME3, DLC1, CADM1, STAT4, PLAC1, EPS8, RAF1, EZH2, FAM234B, GRB2, RNF19A, POLI, EGLN3, CSTA, TMEM45A, ICAM1, TNFRSF21,
COTL1, FHOD1, AOX1, APOBEC3F, GCNT1, SLC1A1, BACE2, CAPN2, H1-2, HIRA, ITPRID2, LOXL2, CPE, NFKB2, CEMIP, RFWD3, SLC39A8, IL4R, COL9A3, MICB, ZNF493, CENPU, CHN1, OVOL2, TAF1A,
BAZ2B, EDN1, ARID5B, IRS1, RPS6KA3, ELF5, H3C15, DUSP4, DNAJC12, CYBA, ANK3, TSPAN5, RCN1, SNX16, CLK4, HOMER1, XK, CEACAM7, INPP5F, TBC1D8, ASPH, CCL2, SOCS2, CEACAM5, SOX3,
ITGA3
